Organism: Danio rerio
Source: ZFIN single-gene phenotypes, by affected structure or process
Aspect: biological process

Genes whose perturbation gives this phenotype (1):
- tp53 (tumor protein p53): (increased rate) tp53<zdf1/zdf1> ZDB-PUB-220108-1

Phenotype: peroxisome proliferator activated receptor signaling pathway
A nuclear receptor-mediated signaling pathway initiated by a ligand binding to an intracellular peroxisome proliferator activated receptor (alpha, beta or gamma) of the nuclear receptor protein family, and ending with regulation of a downstream cellular process, e.g. transcription.
Identifier: GO:0035357
Synonyms: peroxisome proliferator activated receptor signalling pathway; peroxisome proliferator-activated receptor signaling pathway; PPAR signaling pathway
Parent terms: is a nuclear receptor-mediated signaling pathway
